Organism: Candida albicans SC5314
Source: Candida Genome Database phenotype annotations

Genes whose perturbation gives this phenotype (2):
- CYR1 (adenylate cyclase): unspecified, homozygous diploid, classical genetics PMID:21992526
- CZF1 (Zn(II)2Cys6 transcription factor CZRF1): null, homozygous diploid, classical genetics PMID:23873867

Phenotype: resistance to chemicals: increased (farnesol)
Parent terms: is a resistance to chemicals: increased
